Organism: Arabidopsis thaliana
Source: Gene Ontology annotations
Aspect: biological process
Evidence codes: IBA biological aspect of ancestor; IDA direct assay; ISS sequence or structural similarity; TAS traceable author statement

Genes annotated directly (6):
- ALPHA-VPE: acts upstream of or within, ISS PMID:7579169 | involved in, IBA
- AT2G42700 (vesicle docking protein): involved in, TAS PMID:24118572
- AT5G24350 (neuroblastoma-amplified sequence protein): involved in, TAS PMID:24118572
- BETA-VPE: acts upstream of or within, ISS PMID:7579169 | involved in, IBA
- DELTA-VPE: acts upstream of or within, ISS PMID:14688293 | involved in, IBA
- GAMMA-VPE: acts upstream of or within, ISS PMID:8589932 | involved in, IDA PMID:10417725; IBA

GO term: vacuolar protein processing
Protein processing that takes place in the vacuole. Most protein processing in the vacuole represents proteolytic cleavage of precursors to form active enzymes.
Identifier: GO:0006624
Parent terms: is a protein processing
